Organism: Homo sapiens
Source: DisGeNET, all sources
Class: Anatomical Abnormality

Score 0.1 to 0.3 (44):
CDC6 EYA1 FKTN FGFR2 GLI3 HOXA2 KMT2A NOTCH3 ORC1 ORC4 PAX1 RAD21 RPL11 RPL26 SIX1 SNRPB TCOF1 TFAP2A SMC1A CDC45 TP63 DCHS1 SMC3 LARGE1 EFTUD2
TSHZ1 SF3B4 POMT1 GRIP1 ORC6 NIPBL POMT2 GMNN SETD5 HDAC8 TBC1D24 FKRP FAT4 FRAS1 CDT1 TWIST2 GSC SIX5 FREM2

Disease: Atresia of the external auditory canal
UMLS: C1866190
